positive regulation of nuclear-transcribed mRNA catabolic process, deadenylation-dependent decay
Macaca mulatta, Gene Ontology annotations

Any process that activates or increases the frequency, rate or extent of nuclear-transcribed mRNA catabolic process, deadenylation-dependent decay.

Identifier: GO:1900153
Synonyms: positive regulation of deadenylation-dependent mRNA decay; positive regulation of mRNA breakdown, deadenylation-dependent decay; positive regulation of mRNA catabolic process, deadenylation-dependent; positive regulation of mRNA catabolic process, deadenylylation-dependent; positive regulation of mRNA catabolism, deadenylation-dependent; positive regulation of mRNA catabolism, deadenylylation-dependent
Parent terms: is a positive regulation of mRNA catabolic process; is a regulation of nuclear-transcribed mRNA catabolic process, deadenylation-dependent decay
Regulates: positively regulates nuclear-transcribed mRNA catabolic process, deadenylation-dependent decay
Aspect: biological process
Evidence codes: IEA electronic annotation

Genes annotated directly: involved in, IEA (11):
AGO2 CNOT1 CPEB3 DHX36 HELZ TNRC6B TNRC6C TOB1 ZFP36 ZFP36L1 ZFP36L2
